microRNA set: negative regulation of wound healing, spreading of epidermal cells (GO:1903690)
Species: Homo sapiens
Database: miEAA, GO Annotations indirect mature

microRNAs (187):
hsa-miR-548d-3p, hsa-miR-4693-5p, hsa-miR-148a-3p, hsa-miR-202-5p, hsa-miR-4270, hsa-miR-4769-5p, hsa-miR-1287-5p, hsa-miR-103a-3p, hsa-miR-7851-3p, hsa-miR-425-5p, hsa-miR-130b-3p, hsa-miR-548h-3p, hsa-miR-519d-3p, hsa-miR-638, hsa-miR-541-3p, hsa-miR-889-5p, hsa-miR-298, hsa-miR-92b-3p, hsa-miR-106b-3p, hsa-miR-1-3p, hsa-miR-20b-5p, hsa-miR-22-3p, hsa-miR-92a-3p, hsa-miR-26a-2-3p, hsa-miR-5787,
hsa-miR-23b-3p, hsa-miR-200c-3p, hsa-miR-130a-3p, hsa-miR-543, hsa-miR-6803-5p, hsa-miR-494-3p, hsa-miR-429, hsa-miR-320a-3p, hsa-miR-637, hsa-miR-301a-3p, hsa-miR-3119, hsa-miR-519c-3p, hsa-miR-486-5p, hsa-miR-548p, hsa-miR-370-5p, hsa-miR-130a-5p, hsa-miR-92a-2-5p, hsa-miR-301a-5p, hsa-miR-4654, hsa-miR-4756-5p, hsa-miR-144-3p, hsa-miR-6754-5p, hsa-miR-4456, hsa-miR-6842-5p, hsa-miR-3201,
hsa-miR-193b-3p, hsa-miR-152-3p, hsa-miR-4766-3p, hsa-miR-17-3p, hsa-miR-6842-3p, hsa-miR-4328, hsa-miR-10b-5p, hsa-miR-200a-5p, hsa-miR-128-3p, hsa-miR-29a-5p, hsa-miR-6871-3p, hsa-miR-718, hsa-miR-200a-3p, hsa-miR-20a-3p, hsa-miR-377-3p, hsa-miR-519a-3p, hsa-miR-652-5p, hsa-miR-221-3p, hsa-miR-4430, hsa-miR-6809-5p, hsa-miR-181a-5p, hsa-miR-193a-3p, hsa-miR-3960, hsa-miR-432-5p, hsa-miR-654-5p,
hsa-miR-17-5p, hsa-miR-32-5p, hsa-miR-1250-3p, hsa-miR-603, hsa-miR-3613-3p, hsa-miR-1283, hsa-miR-26b-5p, hsa-miR-205-5p, hsa-miR-29a-3p, hsa-miR-214-3p, hsa-miR-16-5p, hsa-miR-6507-3p, hsa-miR-26a-1-3p, hsa-miR-548av-3p, hsa-miR-6722-3p, hsa-miR-92a-1-5p, hsa-miR-6752-5p, hsa-miR-301b-3p, hsa-miR-490-3p, hsa-miR-5003-5p, hsa-miR-141-3p, hsa-miR-7853-5p, hsa-miR-6836-5p, hsa-miR-6132, hsa-miR-5089-5p,
hsa-miR-148b-3p, hsa-miR-106a-3p, hsa-miR-6826-5p, hsa-miR-19a-3p, hsa-miR-382-3p, hsa-miR-892c-3p, hsa-miR-6751-5p, hsa-miR-4441, hsa-miR-25-3p, hsa-miR-210-3p, hsa-miR-29c-3p, hsa-miR-4467, hsa-miR-4505, hsa-miR-21-3p, hsa-miR-3671, hsa-miR-3658, hsa-miR-518c-3p, hsa-miR-155-3p, hsa-miR-520d-5p, hsa-miR-182-5p, hsa-miR-200c-5p, hsa-miR-10a-5p, hsa-miR-106b-5p, hsa-miR-222-3p, hsa-miR-7856-5p,
hsa-miR-548bb-3p, hsa-miR-3620-3p, hsa-miR-8072, hsa-miR-7110-5p, hsa-miR-153-3p, hsa-miR-548z, hsa-miR-4708-3p, hsa-miR-18a-5p, hsa-miR-122b-3p, hsa-miR-20a-5p, hsa-miR-3065-3p, hsa-miR-29b-3p, hsa-miR-6769a-5p, hsa-miR-142-5p, hsa-miR-6835-5p, hsa-miR-181c-5p, hsa-miR-6838-3p, hsa-miR-6852-5p, hsa-miR-6074, hsa-miR-6769b-5p, hsa-miR-155-5p, hsa-miR-19b-3p, hsa-miR-3652, hsa-miR-504-5p, hsa-miR-494-5p,
hsa-miR-376a-5p, hsa-miR-302a-3p, hsa-miR-1321, hsa-miR-107, hsa-miR-26a-5p, hsa-miR-4320, hsa-miR-524-5p, hsa-miR-548ac, hsa-miR-4676-3p, hsa-miR-106a-5p, hsa-miR-4709-3p, hsa-miR-4739, hsa-miR-8485, hsa-miR-452-5p, hsa-miR-1205, hsa-miR-105-5p, hsa-miR-217-5p, hsa-miR-6512-5p, hsa-miR-4272, hsa-miR-93-5p, hsa-miR-492, hsa-miR-607, hsa-miR-21-5p, hsa-miR-34a-3p, hsa-miR-190b-5p,
hsa-miR-216b-3p, hsa-miR-4653-3p, hsa-miR-4791, hsa-miR-548as-3p, hsa-miR-3144-3p, hsa-miR-216a-5p, hsa-miR-1909-3p, hsa-miR-181b-5p, hsa-miR-383-3p, hsa-miR-23a-3p, hsa-miR-744-3p, hsa-miR-382-5p
